acylcarnitine hydrolase activity
Rattus norvegicus, Gene Ontology annotations

Catalysis of the reaction: O-acylcarnitine + H2O = a fatty acid + L-carnitine.

Identifier: GO:0047619
Parent terms: is a carboxylic ester hydrolase activity
Aspect: molecular function
Evidence codes: IEA electronic annotation; ISO sequence orthology; ISS sequence or structural similarity

Genes annotated directly (1):
- Ces2c (carboxylesterase 2C): enables, IEA; ISS; ISO
